Organism: Xenopus tropicalis
Source: Alliance of Genome Resources disease annotations
Evidence codes: IEA electronic annotation

Associated genes (1):
- guf1 (GTP binding elongation factor GUF1): implicated via orthology, IEA based on GUF1 (Hsa)

Disease: developmental and epileptic encephalopathy 40
A developmental and epileptic encephalopathy that has material basis in homozygous or compound heterozygous mutation in the GUF1 gene on chromosome 4p12.
Identifier: DOID:0080427
Synonyms: DEE40; early infantile epileptic encephalopathy 40; EIEE40; GUF1-RELATED CONDITION
Parent terms: is a early infantile epileptic encephalopathy; is a autosomal recessive disease; is a developmental and epileptic encephalopathy
